protein import into mitochondrial matrix
Saccharomyces cerevisiae S288C, Gene Ontology annotations

The import of proteins with mitochondrial targeting sequence from the cytosol across the mitochondrial outer and inner membranes into the matrix via TOM-TIM23-PAM.

Identifier: GO:0030150
Synonyms: mitochondrial matrix protein import; protein transport into mitochondrial matrix; TOM-TIM23-PAM presequence matrix import pathway
Parent terms: is a protein transmembrane import into intracellular organelle; is a protein localization to mitochondrion; is a import into the mitochondrion; is a mitochondrial protein import pathway
Aspect: biological process
Evidence codes: EXP inferred from experiment; IBA biological aspect of ancestor; IDA direct assay; IEA electronic annotation; IGI genetic interaction; IMP mutant phenotype; IPI physical interaction; NAS non-traceable author statement

Genes annotated directly (28):
- ACL4 (Acl4p): involved in, IBA
- AFG3 (AAA family ATPase AFG3): involved in, IMP PMID:27398316
- MCX1 (Mcx1p): involved in, IMP PMID:27398316
- MDJ2 (Mdj2p): involved in, IGI with PAM18 PMID:16027163; IPI with TIM44 PMID:16027163; IPI with PAM16 PMID:16027163; IBA; 1 more
- MGE1 (mitochondrial nucleotide exchange factor MGE1): involved in, IMP PMID:8022808; IBA
- MGR2 (Mgr2p): involved in, IMP PMID:22613836; NAS PMID:25454944; EXP PMID:37344598; IBA
- PAM16 (import motor complex subunit PAM16): involved in, IMP PMID:14981506; IMP PMID:14981507; IEA; IBA
- PAM17 (Pam17p): involved in, IMP PMID:16107694; IBA
- PAM18 (Pam18p): involved in, IMP PMID:14517234; IMP PMID:14605210; IMP PMID:14638855; IBA; 1 more
- SAM35 (SAM complex subunit SAM35): involved in, IDA PMID:23911324
- SAM37 (SAM complex subunit SAM37): involved in, IDA PMID:23911324
- SAM50 (SAM complex subunit SAM50): involved in, IDA PMID:23911324
- SSC1 (Hsp70 family ATPase SSC1): involved in, IMP PMID:10779357; EXP PMID:11733493; IDA PMID:8654364
- TIM17 (protein transporter TIM17): involved in, IMP PMID:11344168; IMP PMID:15618217; NAS PMID:25454944; EXP PMID:37344598; 4 more
- TIM21 (Tim21p): involved in, IMP PMID:15797382; NAS PMID:25454944; IEA; IBA
- TIM23 (protein transporter TIM23): involved in, IMP PMID:10830167; NAS PMID:25454944; IMP PMID:7600576; IEA; 1 more
- TIM44 (protein translocase subunit TIM44): involved in, IMP PMID:1396562; IMP PMID:18400944; IMP PMID:18426906; IEA; 1 more
- TIM50 (protein translocase subunit TIM50): involved in, IMP PMID:12437924; IMP PMID:12437925; IMP PMID:22065641; NAS PMID:25454944; 1 more
- TOM20 (TOM complex receptor protein TOM20): involved in, IMP PMID:18063580; IMP PMID:8132642; IMP PMID:8223428; IMP PMID:9774667; 2 more
- TOM22 (Tom22p): involved in, IMP PMID:10519552; IMP PMID:18063580; IMP PMID:9774667; IEA; 1 more
- TOM40 (TOM complex pore protein TOM40): involved in, IMP PMID:15590639; IEA; IBA
- TOM6 (Tom6p): involved in, IMP PMID:9774667; IEA
- TOM7 (Tom7p): involved in, IMP PMID:8641278; IEA; IBA
- TOM70 (protein channel TOM70): involved in, IMP PMID:8132642; IBA
- TOM71 (protein channel TOM71): involved in, IBA
- XDJ1 (Xdj1p): involved in, IMP PMID:23329686; IBA
- YME1 (i-AAA protease YME1): involved in, IMP PMID:27398316
- ZIM17 (Zim17p): involved in, IMP PMID:15383543; IBA

Complexes and other annotated entities (2):
- Mitochondrial sorting and assembly machinery complex: involved in, IDA PMID:23911324
- TIM23 mitochondrial inner membrane pre-sequence translocase complex, sort variant: involved in, NAS PMID:25454944
